positive regulation of interferon-beta production (GO:0032728)
Mus musculus, miEAA, GO Annotations indirect mature

microRNAs (151):
mmu-let-7a-5p, mmu-let-7b-5p, mmu-let-7c-5p, mmu-let-7d-5p, mmu-let-7e-5p, mmu-let-7f-5p, mmu-let-7g-5p, mmu-let-7i-5p, mmu-miR-105, mmu-miR-10a-5p, mmu-miR-10b-5p, mmu-miR-1187, mmu-miR-1192, mmu-miR-1195, mmu-miR-1197-3p, mmu-miR-1198-5p, mmu-miR-1199-5p, mmu-miR-124-3p, mmu-miR-125b-2-3p, mmu-miR-128-3p, mmu-miR-129-1-3p, mmu-miR-129-2-3p, mmu-miR-129-5p, mmu-miR-130a-3p, mmu-miR-130b-3p,
mmu-miR-142a-3p, mmu-miR-149-5p, mmu-miR-15a-5p, mmu-miR-17-5p, mmu-miR-181a-5p, mmu-miR-182-5p, mmu-miR-191-5p, mmu-miR-1929-5p, mmu-miR-1930-5p, mmu-miR-1936, mmu-miR-1953, mmu-miR-1961, mmu-miR-1969, mmu-miR-1b-5p, mmu-miR-202-3p, mmu-miR-203-3p, mmu-miR-210-3p, mmu-miR-212-3p, mmu-miR-216a-5p, mmu-miR-216b-5p, mmu-miR-223-3p, mmu-miR-224-5p, mmu-miR-24-3p, mmu-miR-27a-3p, mmu-miR-290a-5p,
mmu-miR-291a-3p, mmu-miR-292a-5p, mmu-miR-294-3p, mmu-miR-295-3p, mmu-miR-297a-5p, mmu-miR-297b-3p, mmu-miR-298-5p, mmu-miR-29a-3p, mmu-miR-301a-3p, mmu-miR-302a-3p, mmu-miR-302b-3p, mmu-miR-302d-3p, mmu-miR-3058-5p, mmu-miR-3064-5p, mmu-miR-3065-5p, mmu-miR-3082-5p, mmu-miR-3085-3p, mmu-miR-3086-3p, mmu-miR-3087-3p, mmu-miR-3089-5p, mmu-miR-3097-3p, mmu-miR-3097-5p, mmu-miR-30a-5p, mmu-miR-30b-5p, mmu-miR-30c-5p,
mmu-miR-30d-5p, mmu-miR-30e-5p, mmu-miR-3100-5p, mmu-miR-3104-5p, mmu-miR-324-3p, mmu-miR-329-3p, mmu-miR-339-5p, mmu-miR-340-5p, mmu-miR-344-3p, mmu-miR-344c-3p, mmu-miR-345-5p, mmu-miR-346-5p, mmu-miR-3470b, mmu-miR-3473c, mmu-miR-3473d, mmu-miR-34b-5p, mmu-miR-350-3p, mmu-miR-3572-3p, mmu-miR-362-3p, mmu-miR-362-5p, mmu-miR-382-5p, mmu-miR-384-5p, mmu-miR-3964, mmu-miR-3971, mmu-miR-425-5p,
mmu-miR-450b-3p, mmu-miR-466a-3p, mmu-miR-466a-5p, mmu-miR-466b-3p, mmu-miR-466c-3p, mmu-miR-466d-3p, mmu-miR-466d-5p, mmu-miR-466e-3p, mmu-miR-466e-5p, mmu-miR-466f-3p, mmu-miR-466g, mmu-miR-466h-5p, mmu-miR-466i-3p, mmu-miR-466i-5p, mmu-miR-466j, mmu-miR-466k, mmu-miR-466l-5p, mmu-miR-466m-3p, mmu-miR-466m-5p, mmu-miR-466n-5p, mmu-miR-466o-3p, mmu-miR-466p-3p, mmu-miR-466p-5p, mmu-miR-467f, mmu-miR-467g,
mmu-miR-495-3p, mmu-miR-5046, mmu-miR-5098, mmu-miR-511-3p, mmu-miR-5113, mmu-miR-5116, mmu-miR-5124a, mmu-miR-5135, mmu-miR-541-5p, mmu-miR-546, mmu-miR-574-5p, mmu-miR-665-3p, mmu-miR-669f-3p, mmu-miR-669m-5p, mmu-miR-674-5p, mmu-miR-693-3p, mmu-miR-694, mmu-miR-695, mmu-miR-697, mmu-miR-706, mmu-miR-709, mmu-miR-717, mmu-miR-758-3p, mmu-miR-760-5p, mmu-miR-804,
mmu-miR-98-5p
